Disease: congenital stationary night blindness 1C
Species: Danio rerio
Database: Alliance of Genome Resources disease annotations
Description: A congenital stationary night blindness characterized by autosomal recessive that has material basis in homozygous or compound heterozygous mutation in the TRPM1 gene on chromosome 15q13-q14.
Identifier: DOID:0110867
Synonyms: congenital stationary night blindness 1C autosomal recessive; congenital stationary night blindness, type 1C; CSNB1C; CSNB, complete, autosomal recessive; TRPM1-related condition; TRPM1-RELATED DISORDERS
Parent terms: is a congenital stationary night blindness; is a autosomal recessive disease
Evidence codes: IEA electronic annotation

Associated genes (2):
- trpm1a (transient receptor potential cation channel, subfamily M, member 1a): implicated via orthology, IEA based on TRPM1 (Hsa), Trpm1 (Mmu)
- trpm1b (transient receptor potential cation channel, subfamily M, member 1b): implicated via orthology, IEA based on TRPM1 (Hsa), Trpm1 (Mmu)
